# ligand-gated monoatomic ion channel activity

Organism: Canis lupus familiaris
Source: Gene Ontology annotations
Aspect: molecular function
Evidence codes: IBA biological aspect of ancestor; IEA electronic annotation

Enables the transmembrane transfer of an ion by a channel that opens when a specific ligand has been bound by the channel complex or one of its constituent parts.

Genes annotated directly (1):
- GRIN1 (glutamate ionotropic receptor NMDA type subunit 1): enables, IEA; IBA

Genes annotated directly: enables, IEA (21):
CLCA2, GRIA1, GRIA2, GRIA3, GRIA4, GRID1, GRID2, GRIK1, GRIK2, GRIK3, GRIK4, GRIK5, GRIN2A, GRIN2B, GRIN2C, GRIN2D, GRIN3A, GRIN3B, HTR3A, HTR3B, ZACN

Further genes annotated to more specific terms (143):
A0A8I3N421 A0A8I3PIM9 ANO1 ANO2 ANO4 ANO9 AQP1 ASIC1 ASIC2 ASIC3 ASIC4 ASIC5 BEST2 BEST3 BEST4 BNIP1 CALHM1 CATSPER1 CATSPER2 CATSPER4 CCDC51 CFTR CHRNA1 CHRNA10 CHRNA2
CHRNA3 CHRNA4 CHRNA5 CHRNA6 CHRNA7 CHRNA9 CHRNB1 CHRNB2 CHRNB3 CHRNB4 CHRND CHRNE CHRNG CLCA1 CLCA4 CLNS1A CNGA1 CNGA2 CNGA3 CNGA4 CNGB1 CNGB3 GABRA1 GABRA2 GABRA3
GABRA4 GABRA5 GABRA6 GABRB1 GABRB2 GABRB3 GABRD GABRE GABRG1 GABRG2 GABRG3 GABRP GABRQ GABRR2 GLRA1 GLRA2 GLRA3 GLRA4 GLRB HCN1 HCN2 HCN4 HTR3C HTR3E ITPR1
ITPR2 ITPR3 KCNE2 KCNH2 KCNH3 KCNH6 KCNH7 KCNJ1 KCNJ10 KCNJ11 KCNJ12 KCNJ13 KCNJ14 KCNJ15 KCNJ16 KCNJ2 KCNJ3 KCNJ6 KCNJ8 KCNJ9 KCNK18 KCNMA1 KCNMB1 KCNMB2 KCNMB3
KCNMB4 KCNN1 KCNN2 KCNN3 KCNN4 KCNT1 KCNT2 LOC478649 LOC488101 MCOLN1 MCOLN2 MCOLN3 P2RX1 P2RX2 P2RX3 P2RX4 P2RX5 P2RX6 P2RX7 PKD1L3 PKD2 PKD2L1 RYR1 RYR2 RYR3
SCNN1A SCNN1B SCNN1D SCNN1G TMEM63A TMEM63B TMEM63C TPCN1 TPCN2 TRPA1 TRPM2 TRPM4 TRPM5 TRPM8 TRPV1 TTYH1 TTYH2 TTYH3

Identifier: GO:0015276
Parent terms: is a monoatomic ion channel activity; is a ligand-gated channel activity
Child terms with annotated genes: intracellularly ligand-gated monoatomic ion channel activity (28); extracellular ligand-gated monoatomic ion channel activity (69); cyclic nucleotide-activated monoatomic ion channel activity (10); ligand-gated monoatomic cation channel activity (116); ligand-gated monoatomic anion channel activity (31); ligand-gated monoatomic ion channel activity involved in regulation of presynaptic membrane potential (10); pH-gated monoatomic ion channel activity (6)
